Set: abnormal glial cell physiology
Species: Mus musculus (genes given as human orthologs)
Database: Harmonizome dataset MPO Gene-Phenotype Associations
Description: any functional anomaly of non-neuronal cells of the central nervous system that form the myelin insulation of nervous pathways, guide neuronal migration during development, and exchange metabolites with neurons (Mammalian Phenotype Ontology, MP_0003690)
Link: http://www.informatics.jax.org/searches/Phat.cgi?id=MP:0003690
Set type: phenotype
Association: gene-phenotype associations from phenotyping studies of knockout mice
Measurement: association by various assays depending on phenotype

Genes (63):
- GFAP (glial fibrillary acidic protein)
- PLAT (plasminogen activator, tissue type)
- PPT1 (palmitoyl-protein thioesterase 1)
- DRD2 (dopamine receptor D2)
- MAN2C1 (mannosidase alpha class 2C member 1)
- NF1 (neurofibromin 1)
- DOCK3 (dedicator of cytokinesis 3)
- NFASC (neurofascin)
- PTEN (phosphatase and tensin homolog)
- PHYH (phytanoyl-CoA 2-hydroxylase)
- TNFRSF21 (TNF receptor superfamily member 21)
- CLCN3 (Cl-/H+ antiporter 3)
- IL6 (interleukin 6)
- PLP1 (proteolipid protein 1)
- PLG (plasminogen)
- ATM (ATM serine/threonine kinase)
- S1PR5 (sphingosine-1-phosphate receptor 5)
- CCR2 (C-C motif chemokine receptor 2)
- CACNA2D2 (calcium voltage-gated channel auxiliary subunit alpha2delta 2)
- PTPN11 (protein tyrosine phosphatase non-receptor type 11)
- ANXA7 (annexin A7)
- EGR1 (early growth response 1)
- GJC2 (gap junction protein gamma 2)
- CD200 (CD200 molecule)
- LEP (leptin)
- PARP1 (poly(ADP-ribose) polymerase 1)
- PSAP (prosaposin)
- GRN (granulin precursor)
- TENM4 (teneurin transmembrane protein 4)
- TLR2 (toll like receptor 2)
- TLR4 (toll like receptor 4)
- CX3CR1 (C-X3-C motif chemokine receptor 1)
- KIF14 (kinesin family member 14)
- CCR5 (C-C motif chemokine receptor 5)
- CNTF (ciliary neurotrophic factor)
- PLA2G6 (phospholipase A2 group VI)
- CP (ceruloplasmin)
- NEIL3 (nei like DNA glycosylase 3)
- CHST14 (carbohydrate sulfotransferase 14)
- CCL13 (C-C motif chemokine ligand 13)
- CLCN2 (chloride voltage-gated channel 2)
- TICAM1 (TIR domain containing adaptor molecule 1)
- APOE (apolipoprotein E)
- IFNB1 (interferon beta 1)
- EGR2 (early growth response 2)
- AQP4 (aquaporin 4)
- PMP22 (peripheral myelin protein 22)
- GALC (galactosylceramidase)
- PTPN6 (protein tyrosine phosphatase non-receptor type 6)
- STIP1 (stress induced phosphoprotein 1)
- ITGA7 (integrin subunit alpha 7)
- FZD4 (frizzled class receptor 4)
- SARM1 (sterile alpha and TIR motif containing 1)
- LGI4 (leucine rich repeat LGI family member 4)
- IDUA (alpha-L-iduronidase)
- PTGER2 (prostaglandin E receptor 2)
- GRM3 (glutamate metabotropic receptor 3)
- CCL3L3 (C-C motif chemokine ligand 3 like 3)
- LYN (LYN proto-oncogene, Src family tyrosine kinase)
- VPS54 (VPS54 subunit of GARP complex)
- ADCYAP1 (adenylate cyclase activating polypeptide 1)
- CD36 (CD36 molecule (CD36 blood group))
- NPC1 (NPC intracellular cholesterol transporter 1)
